Organism: Homo sapiens
Source: miEAA, GO Annotations indirect mature

microRNAs (246):
hsa-let-7b-5p, hsa-miR-1-3p, hsa-miR-101-3p, hsa-miR-106a-5p, hsa-miR-106b-3p, hsa-miR-106b-5p, hsa-miR-10b-5p, hsa-miR-1185-2-3p, hsa-miR-1197, hsa-miR-1226-3p, hsa-miR-122b-5p, hsa-miR-1237-3p, hsa-miR-124-3p, hsa-miR-1245a, hsa-miR-1247-3p, hsa-miR-1253, hsa-miR-1264, hsa-miR-1266-3p, hsa-miR-1277-5p, hsa-miR-128-3p, hsa-miR-1281, hsa-miR-1287-5p, hsa-miR-1297, hsa-miR-1304-3p, hsa-miR-1343-3p,
hsa-miR-137-3p, hsa-miR-139-3p, hsa-miR-142-5p, hsa-miR-145-5p, hsa-miR-146a-5p, hsa-miR-16-5p, hsa-miR-17-5p, hsa-miR-1827, hsa-miR-190a-3p, hsa-miR-193b-5p, hsa-miR-1976, hsa-miR-203a-3p, hsa-miR-204-5p, hsa-miR-206, hsa-miR-20a-5p, hsa-miR-20b-5p, hsa-miR-211-5p, hsa-miR-217-5p, hsa-miR-218-2-3p, hsa-miR-218-5p, hsa-miR-219a-5p, hsa-miR-219b-3p, hsa-miR-22-3p, hsa-miR-223-5p, hsa-miR-23a-5p,
hsa-miR-23b-5p, hsa-miR-24-3p, hsa-miR-25-3p, hsa-miR-26a-5p, hsa-miR-26b-5p, hsa-miR-299-5p, hsa-miR-29a-3p, hsa-miR-29a-5p, hsa-miR-302f, hsa-miR-3135b, hsa-miR-3140-3p, hsa-miR-3144-5p, hsa-miR-3153, hsa-miR-3170, hsa-miR-3191-3p, hsa-miR-3192-3p, hsa-miR-32-5p, hsa-miR-326, hsa-miR-330-3p, hsa-miR-330-5p, hsa-miR-331-3p, hsa-miR-335-5p, hsa-miR-342-3p, hsa-miR-342-5p, hsa-miR-34a-3p,
hsa-miR-34a-5p, hsa-miR-34c-3p, hsa-miR-3606-5p, hsa-miR-3609, hsa-miR-3613-3p, hsa-miR-3616-5p, hsa-miR-363-3p, hsa-miR-3667-3p, hsa-miR-367-3p, hsa-miR-3679-3p, hsa-miR-3689d, hsa-miR-377-3p, hsa-miR-377-5p, hsa-miR-3920, hsa-miR-3924, hsa-miR-423-3p, hsa-miR-4252, hsa-miR-4263, hsa-miR-4279, hsa-miR-4284, hsa-miR-4292, hsa-miR-431-5p, hsa-miR-4327, hsa-miR-4445-5p, hsa-miR-4446-5p,
hsa-miR-4463, hsa-miR-4465, hsa-miR-448, hsa-miR-4485-5p, hsa-miR-450a-1-3p, hsa-miR-450b-3p, hsa-miR-4521, hsa-miR-4537, hsa-miR-455-3p, hsa-miR-4651, hsa-miR-4652-5p, hsa-miR-4664-5p, hsa-miR-4667-5p, hsa-miR-4695-3p, hsa-miR-4700-5p, hsa-miR-4713-3p, hsa-miR-4722-3p, hsa-miR-4722-5p, hsa-miR-4728-3p, hsa-miR-4731-3p, hsa-miR-4755-5p, hsa-miR-4762-3p, hsa-miR-4768-3p, hsa-miR-4772-3p, hsa-miR-4782-3p,
hsa-miR-4799-5p, hsa-miR-4801, hsa-miR-499a-3p, hsa-miR-499b-3p, hsa-miR-5003-5p, hsa-miR-5006-3p, hsa-miR-5011-5p, hsa-miR-505-3p, hsa-miR-508-3p, hsa-miR-510-3p, hsa-miR-511-3p, hsa-miR-514a-3p, hsa-miR-514b-3p, hsa-miR-519d-3p, hsa-miR-520d-5p, hsa-miR-524-5p, hsa-miR-526b-3p, hsa-miR-542-3p, hsa-miR-548aa, hsa-miR-548ah-5p, hsa-miR-548ap-3p, hsa-miR-548as-3p, hsa-miR-548at-3p, hsa-miR-548at-5p, hsa-miR-548ay-3p,
hsa-miR-548az-5p, hsa-miR-548l, hsa-miR-548n, hsa-miR-548t-3p, hsa-miR-548t-5p, hsa-miR-5584-5p, hsa-miR-5585-3p, hsa-miR-5590-3p, hsa-miR-561-3p, hsa-miR-5692a, hsa-miR-5694, hsa-miR-5700, hsa-miR-573, hsa-miR-574-5p, hsa-miR-576-5p, hsa-miR-580-3p, hsa-miR-582-5p, hsa-miR-608, hsa-miR-6086, hsa-miR-6134, hsa-miR-619-5p, hsa-miR-623, hsa-miR-636, hsa-miR-637, hsa-miR-638,
hsa-miR-6505-5p, hsa-miR-6506-5p, hsa-miR-6513-3p, hsa-miR-655-5p, hsa-miR-656-3p, hsa-miR-660-3p, hsa-miR-665, hsa-miR-6727-3p, hsa-miR-6733-5p, hsa-miR-6736-3p, hsa-miR-6737-5p, hsa-miR-6739-5p, hsa-miR-6740-5p, hsa-miR-6742-3p, hsa-miR-6747-3p, hsa-miR-6747-5p, hsa-miR-6750-5p, hsa-miR-6756-5p, hsa-miR-6766-3p, hsa-miR-6766-5p, hsa-miR-6770-5p, hsa-miR-6783-3p, hsa-miR-6787-3p, hsa-miR-6791-3p, hsa-miR-6791-5p,
hsa-miR-6801-3p, hsa-miR-6802-3p, hsa-miR-6808-5p, hsa-miR-6810-3p, hsa-miR-6810-5p, hsa-miR-6812-5p, hsa-miR-6816-3p, hsa-miR-6819-5p, hsa-miR-6822-5p, hsa-miR-6826-3p, hsa-miR-6829-3p, hsa-miR-6832-3p, hsa-miR-6835-3p, hsa-miR-6840-3p, hsa-miR-6844, hsa-miR-6851-5p, hsa-miR-6852-5p, hsa-miR-6855-5p, hsa-miR-6867-5p, hsa-miR-6880-5p, hsa-miR-6885-3p, hsa-miR-6890-3p, hsa-miR-6893-5p, hsa-miR-7152-5p, hsa-miR-7155-5p,
hsa-miR-744-5p, hsa-miR-765, hsa-miR-766-5p, hsa-miR-769-3p, hsa-miR-7847-3p, hsa-miR-8055, hsa-miR-8062, hsa-miR-8079, hsa-miR-8080, hsa-miR-8084, hsa-miR-8089, hsa-miR-8485, hsa-miR-876-3p, hsa-miR-885-3p, hsa-miR-921, hsa-miR-92a-3p, hsa-miR-92b-3p, hsa-miR-93-5p, hsa-miR-940, hsa-miR-943, hsa-miR-9500

microRNA set: endocardial cushion formation (GO:0003272)
